GO term: alcohol-forming very long-chain fatty acyl-CoA reductase (NADP+) activity
Species: Caenorhabditis elegans
Database: Gene Ontology annotations
Description: Catalysis of the reaction: a very long-chain fatty acyl-CoA + 2 NADPH + 2 H+ = a very long-chain primary fatty alcohol + 2 NADP+ + CoA.
Identifier: GO:0080019
Synonyms: fatty acyl CoA reductase (alcohol-forming) activity; fatty acyl-CoA reductase (alcohol-forming) activity
Parent terms: is a oxidoreductase activity, acting on the aldehyde or oxo group of donors, NAD or NADP as acceptor
Aspect: molecular function
Evidence codes: IBA biological aspect of ancestor; IEA electronic annotation

Genes annotated directly (1):
- fard-1 (Fatty acyl-CoA reductase): enables, IEA; IBA
